# neuromuscular process controlling posture

Organism: Homo sapiens
Source: Harmonizome dataset GO Biological Process Annotations 2015
Set type: biological process

Any process in which an organism voluntarily modulates its posture, the alignment of its anatomical parts. (Gene Ontology, GO_0050884)

Genes (11):
ATP8A2, CLN8, CNTNAP1, GAA, GCH1, GLRA1, PNKD, PRRT2, SCN1A, SLURP1, TCF15

Link: http://amigo.geneontology.org/amigo/term/GO:0050884
